hair cell differentiation
Sus scrofa, Gene Ontology annotations

The process in which a relatively unspecialized cell acquires specialized features of a hair cell.

Identifier: GO:0035315
Parent terms: is a epidermal cell differentiation; is a neuron differentiation
Child terms with annotated genes: inner ear auditory receptor cell differentiation (11); neuromast hair cell differentiation (2); vestibular receptor cell differentiation (2)
Aspect: biological process
Evidence codes: IBA biological aspect of ancestor; IEA electronic annotation

Genes annotated directly (4):
- DLX3 (distal-less homeobox 3): involved in, IEA
- ERCC2 (ERCC excision repair 2, TFIIH core complex helicase subunit): involved in, IEA
- ERCC3 (ERCC excision repair 3, TFIIH core complex helicase subunit): involved in, IBA
- RHBDF2 (rhomboid 5 homolog 2): involved in, IEA

Further genes annotated to more specific terms (14):
CLRN2, SLC44A4, SOD1, KCNQ1, TMEM132E, MYO6, JAG1, PAFAH1B1, JAG2, SLC4A7, MYO3B, PLS1, WHRN, LOC100515559
